# DNA replication, synthesis of primer

Organism: Danio rerio
Source: Gene Ontology annotations
Aspect: biological process
Evidence codes: IEA electronic annotation

The synthesis of a short nucleotide polymer using one strand of unwound DNA as a template. The product is usually a RNA molecule between 4-15 nucleotides long that provides a free 3'-OH that can be extended by DNA-directed DNA polymerases. In certain conditions, for example in response to DNA damage, some primases synthesize a DNA primer.

Genes annotated directly (1):
- twnk (twinkle mtDNA helicase): involved in, IEA

Identifier: GO:0006269
Parent terms: is a RNA biosynthetic process; part of DNA-templated DNA replication
